# C-X-C chemokine binding

Organism: Sus scrofa
Source: Gene Ontology annotations
Aspect: molecular function
Evidence codes: IEA electronic annotation

Binding to a C-X-C chemokine; C-X-C chemokines have a single amino acid between the first two cysteines of the characteristic four cysteine motif.

Genes annotated directly (3):
- ACKR5 (atypical chemokine receptor 5): enables, IEA
- CXCR6 (C-X-C motif chemokine receptor 6): enables, IEA
- ACKR3 (atypical chemokine receptor 3): enables, IEA

Further genes annotated to more specific terms (2):
A2M LOC100124654

Identifier: GO:0019958
Parent terms: is a chemokine binding
Child terms with annotated genes: interleukin-8 binding (2)
